# GOMF_NUCLEOSIDE_KINASE_ACTIVITY

Organism: Mus musculus
Source: MSigDB 2026.2.Mm, GO molecular function

nucleoside kinase activity

Members (5):
Adk, Dck, Uck1, Uck2, Uckl1

Exact source: GO:0019206
